Neu-Laxova syndrome 2
Rattus norvegicus, Rat Genome Database disease ontology annotations

A serine deficiency that is characterized by multiple fatal malformations including ichthyosis, microcephaly, central nervous system abnormalities, limb deformities, intrauterine growth restriction, proptosis, anasarca, and micrognathia, and has material basis in autosomal recessive inheritance of mutation in the PSAT1 gene on chromosome 9q21.1, causing issues producing the amino acid serine.

Identifier: DOID:0080075
Parent terms: is a serine deficiency; is a Multiple Abnormalities
Evidence codes: ISO sequence orthology

Genes annotated directly (1):
- Psat1 (phosphoserine aminotransferase 1): ISO from OMIM; ISO from ClinVar PMID:16199547
